# learned vocalization behavior

Organism: Bos taurus
Source: Gene Ontology annotations
Aspect: biological process
Evidence codes: IEA electronic annotation

A vocalization behavior that is the result of learning.

Genes annotated directly (2):
- NEUROG1 (neurogenin 1): involved in, IEA
- TIFAB (TIFA inhibitor): involved in, IEA

Identifier: GO:0098583
Parent terms: is a vocalization behavior; is a learned vocalization behavior or vocal learning
